# RP11-545E17.3

Organism: Homo sapiens
Source: miEAA, NPInter mature

microRNAs (1):
hsa-miR-106a-3p
